Malignant melanoma of ciliary body
Homo sapiens, DisGeNET, all sources

UMLS: C0346379
Class: Neoplastic Process

Score 0.1 to 0.3 (5):
GNA11, GNAQ, BAP1, SF3B1, CYSLTR2

Score below 0.1, mostly text-mined (1):
KIT
